CD8-positive, alpha-beta T cell lineage commitment
Rattus norvegicus, Gene Ontology annotations

The process in which an immature T cell becomes committed to becoming a CD8-positive, alpha-beta T cell.

Identifier: GO:0043375
Synonyms: CD8-positive, alpha-beta T cell fate commitment; CD8-positive, alpha-beta T lymphocyte lineage commitment; CD8-positive, alpha-beta T-cell lineage commitment; CD8-positive, alpha-beta T-lymphocyte lineage commitment
Parent terms: is a alpha-beta T cell lineage commitment; is a CD4-positive or CD8-positive, alpha-beta T cell lineage commitment; part of CD8-positive, alpha-beta T cell differentiation
Aspect: biological process
Evidence codes: IEA electronic annotation; ISO sequence orthology

Genes annotated directly (2):
- Bcl2 (BCL2, apoptosis regulator): acts upstream of or within, ISO
- Tox (thymocyte selection-associated high mobility group box): involved in, IEA; ISO
